Organism: Mus musculus
Source: Mouse Genome Informatics, Mammalian Phenotype annotations of single-gene genotypes

Genes whose perturbation gives this phenotype (4):
- Vps54 (VPS54 GARP complex subunit): Vps54<wr>/Vps54<wr> PMID:210748
- Drd2 (dopamine receptor D2): Drd2<tm1Ebo>/Drd2<tm1Ebo> PMID:9247268
- Cyp2j5 (cytochrome P450, family 2, subfamily j, polypeptide 5): Cyp2j5<tm1Dcz>/Cyp2j5<tm1Dcz> PMID:18716027
- Prl (prolactin): Prl<tm1Hmn>/Prl<tm1Hmn> PMID:12399440

Further genes annotated to more specific terms (30):
- Abca1 (ATP-binding cassette, sub-family A member 1)
- Clock (clock circadian regulator)
- Cpeb3 (cytoplasmic polyadenylation element binding protein 3)
- Cyp19a1 (cytochrome P450, family 19, subfamily a, polypeptide 1)
- Ddr2 (discoidin domain receptor family, member 2)
- Esr1 (estrogen receptor 1 (alpha))
- Fshr (follicle stimulating hormone receptor)
- Gata4 (GATA binding protein 4)
- Ggt1 (gamma-glutamyltransferase 1)
- Ghr (growth hormone receptor)
- Gnrhr (gonadotropin releasing hormone receptor)
- Inhba (inhibin beta-A)
- Irs2 (insulin receptor substrate 2)
- Kdm3b (KDM3B lysine (K)-specific demethylase 3B)
- Kdm5b (lysine demethylase 5B)
- Kiss1 (KiSS-1 metastasis-suppressor)
- Kiss1r (KISS1 receptor)
- Lhb (luteinizing hormone beta)
- Lhcgr (luteinizing hormone/choriogonadotropin receptor)
- Lhx9 (LIM homeobox protein 9)
- Ncoa3 (nuclear receptor coactivator 3)
- Nr2c2 (nuclear receptor subfamily 2, group C, member 2)
- Nsmf (NMDA receptor synaptonuclear signaling and neuronal migration factor)
- Pappa (pregnancy-associated plasma protein A)
- Prlr (prolactin receptor)
- Safb (scaffold attachment factor B)
- Sgpl1 (sphingosine phosphate lyase 1)
- Tiparp (TCDD-inducible poly(ADP-ribose) polymerase)
- Tmco1 (transmembrane and coiled-coil domains 1)
- Uchl1 (ubiquitin carboxy-terminal hydrolase L1)

Phenotype: decreased circulating estrogen level
reduction in the blood concentration of any substance that causes development of the female reproductive organs and secondary sexual characteristics
Identifier: MP:0003371
Synonyms: decreased circulating oestrogen level; reduced circulating estrogen level; reduced circulating oestrogen level
Parent terms: is a abnormal circulating estrogen level; is a decreased circulating hormone level
Child terms with annotated genes: decreased circulating estradiol level (31)
